# protein localization to presynapse

Organism: Macaca mulatta
Source: Gene Ontology annotations
Aspect: biological process
Evidence codes: IEA electronic annotation

A process in which a protein is transported to, or maintained in, a location within a presynapse.

Genes annotated directly (1):
- MECP2 (methyl-CpG binding protein 2): involved in, IEA

Further genes annotated to more specific terms (4):
MAP1A, HSPB1, DLG2, NETO1

Identifier: GO:1905383
Synonyms: protein localisation in presynapse; protein localisation to presynapse; protein localization in presynapse; recruitment of presynaptic proteins
Parent terms: is a protein localization to synapse
Child terms with annotated genes: anterograde axonal protein transport (4)
